Ku70:Ku80 complex
Xenopus tropicalis, Gene Ontology annotations

Heterodimeric protein complex composed of a 70 kDa and a 80 kDa subunit, binds DNA through a channel formed by the heterodimer. Functions in DNA double stranded break repair, chromosome maintenance, transcription regulation, V(D)J recombination, and activation of DNA-PK.

Identifier: GO:0043564
Synonyms: Ku70:Ku80 heterodimer
Parent terms: is a nuclear protein-containing complex
Aspect: cellular component
Evidence codes: IBA biological aspect of ancestor; IEA electronic annotation

Genes annotated directly (2):
- xrcc5 (X-ray repair complementing defective repair in Chinese hamster cells 5): part of, IEA; IBA
- xrcc6 (X-ray repair complementing defective repair in Chinese hamster cells 6): part of, IEA; IBA
